# GOBP_MITOTIC_NUCLEAR_MEMBRANE_DISASSEMBLY

Organism: Homo sapiens
Source: MSigDB 2026.2.Hs, GO biological process

mitotic nuclear membrane disassembly

Members (9):
CDK1, CTDNEP1, DCTN1, LPIN1, NEK6, PLK1, PRKCA, PRKCB, VRK1

Exact source: GO:0007077
